# Signaling by VEGF

Organism: Homo sapiens
Source: Harmonizome dataset Reactome Pathways 2024
Set type: pathway
Association: protein-pathway associations from curated pathways
Measurement: association by literature curation

Genes (106):
- ITPR2 (inositol 1,4,5-trisphosphate receptor type 2)
- CDH5 (cadherin 5)
- THEM4 (thioesterase superfamily member 4)
- KRAS (KRas proto-oncogene, GTPase)
- NCF2 (neutrophil cytosolic factor 2)
- FLT4 (fms related receptor tyrosine kinase 4)
- PDPK1 (3-phosphoinositide dependent protein kinase 1)
- ACTG1 (actin gamma 1)
- BRK1 (BRICK1 subunit of SCAR/WAVE actin nucleating complex)
- MAPK11 (mitogen-activated protein kinase 11)
- CTNNA1 (catenin alpha 1)
- NRP1 (neuropilin 1)
- MAPKAPK2 (MAPK activated protein kinase 2)
- NCK1 (NCK adaptor protein 1)
- CYBB (cytochrome b-245 beta chain)
- PXN (paxillin)
- PAK1 (p21 (RAC1) activated kinase 1)
- PTK2B (protein tyrosine kinase 2 beta)
- BCAR1 (BCAR1 scaffold protein, Cas family member)
- HSBP1 (heat shock factor binding protein 1)
- ITGAV (integrin subunit alpha V)
- MAPKAP1 (MAPK associated protein 1)
- ELMO2 (engulfment and cell motility 2)
- NRAS (NRAS proto-oncogene, GTPase)
- MAPK13 (mitogen-activated protein kinase 13)
- PAK2 (p21 (RAC1) activated kinase 2)
- VEGFB (vascular endothelial growth factor B)
- DOCK1 (dedicator of cytokinesis 1)
- AKT2 (AKT serine/threonine kinase 2)
- CYFIP2 (cytoplasmic FMR1 interacting protein 2)
- ACTB (actin beta)
- AKT3 (AKT serine/threonine kinase 3)
- KDR (kinase insert domain receptor)
- MLST8 (MTOR associated protein MLST8)
- CALM1 (calmodulin 1)
- NCKAP1L (NCK associated protein 1 like)
- PIK3R2 (phosphoinositide-3-kinase regulatory subunit 2)
- AHCYL1 (adenosylhomocysteinase like 1)
- VEGFA (vascular endothelial growth factor A)
- ABI1 (abl interactor 1)
- HSP90AA1 (heat shock protein 90 alpha family class A member 1)
- PRKCD (protein kinase C delta)
- VEGFC (vascular endothelial growth factor C)
- CRK (CRK proto-oncogene, adaptor protein)
- BAIAP2 (BAR/IMD domain containing adaptor protein 2)
- RICTOR (RPTOR independent companion of MTOR complex 2)
- CTNND1 (catenin delta 1)
- VAV3 (vav guanine nucleotide exchange factor 3)
- PRR5 (proline rich 5)
- PRKCB (protein kinase C beta)
- HRAS (HRas proto-oncogene, GTPase)
- MAPK12 (mitogen-activated protein kinase 12)
- AXL (AXL receptor tyrosine kinase)
- FLT1 (fms related receptor tyrosine kinase 1)
- CTNNB1 (catenin beta 1)
- WASF1 (WASP family member 1)
- SPHK1 (sphingosine kinase 1)
- RHOA (ras homolog family member A)
- MAPK14 (mitogen-activated protein kinase 14)
- PRKCZ (protein kinase C zeta)
- PRKCA (protein kinase C alpha)
- MAPKAPK3 (MAPK activated protein kinase 3)
- NRP2 (neuropilin 2)
- PLCG1 (phospholipase C gamma 1)
- TRIB3 (tribbles pseudokinase 3)
- ITPR1 (inositol 1,4,5-trisphosphate receptor type 1)
- SRC (SRC proto-oncogene, non-receptor tyrosine kinase)
- RASA1 (RAS p21 protein activator 1)
- NOS3 (nitric oxide synthase 3)
- PTK2 (protein tyrosine kinase 2)
- VAV1 (vav guanine nucleotide exchange factor 1)
- VAV2 (vav guanine nucleotide exchange factor 2)
- NCF4 (neutrophil cytosolic factor 4)
- WASF2 (WASP family member 2)
- CAV1 (caveolin 1)
- ITGB3 (integrin subunit beta 3)
- ITPR3 (inositol 1,4,5-trisphosphate receptor type 3)
- PIK3R1 (phosphoinositide-3-kinase regulatory subunit 1)
- NCKAP1 (NCK associated protein 1)
- AKT1 (AKT serine/threonine kinase 1)
- SH2D2A (SH2 domain containing 2A)
- WASF3 (WASP family member 3)
- AAMP (angio associated migratory cell protein)
- JUP (junction plakoglobin)
- PRKACA (protein kinase cAMP-activated catalytic subunit alpha)
- CYBA (cytochrome b-245 alpha chain)
- PRKACG (protein kinase cAMP-activated catalytic subunit gamma)
- PIK3CA (phosphatidylinositol-4,5-bisphosphate 3-kinase catalytic subunit alpha)
- RAC1 (Rac family small GTPase 1)
- ROCK1 (Rho associated coiled-coil containing protein kinase 1)
- PGF (placental growth factor)
- SHB (SH2 domain containing adaptor protein B)
- NCK2 (NCK adaptor protein 2)
- SHC2 (SHC adaptor protein 2)
- PIK3CB (phosphatidylinositol-4,5-bisphosphate 3-kinase catalytic subunit beta)
- MTOR (mechanistic target of rapamycin kinase)
- VEGFD (vascular endothelial growth factor D)
- CYFIP1 (cytoplasmic FMR1 interacting protein 1)
- ROCK2 (Rho associated coiled-coil containing protein kinase 2)
- PAK3 (p21 (RAC1) activated kinase 3)
- FYN (FYN proto-oncogene, Src family tyrosine kinase)
- NCF1 (neutrophil cytosolic factor 1)
- ELMO1 (engulfment and cell motility 1)
- CDC42 (cell division cycle 42)
- ABI2 (abl interactor 2)
- PRKACB (protein kinase cAMP-activated catalytic subunit beta)

Link: https://reactome.org/PathwayBrowser/#/R-HSA-194138
